# AP-type membrane coat adaptor complex

Organism: Homo sapiens
Source: Gene Ontology annotations
Aspect: cellular component
Evidence codes: IBA biological aspect of ancestor; IDA direct assay; IEA electronic annotation; NAS non-traceable author statement; TAS traceable author statement

Any of several heterotetrameric complexes that link clathrin (or another coat-forming molecule, as hypothesized for AP-3 and AP-4) to a membrane surface; they are found on coated pits and coated vesicles, and mediate sorting of cargo proteins into vesicles. Each AP complex contains two large (a beta and one of either an alpha, gamma, delta, or epsilon) subunits (110-130 kDa), a medium (mu) subunit (approximately 50 kDa), and a small (sigma) subunit (15-20 kDa).

Genes annotated directly (7):
- AP1S2 (adaptor related protein complex 1 subunit sigma 2): part of, TAS PMID:9733768
- AP3M2 (adaptor related protein complex 3 subunit mu 2): part of, TAS PMID:8076832
- AP3S1 (adaptor related protein complex 3 subunit sigma 1): part of, TAS PMID:8697810
- AP5B1 (adaptor related protein complex 5 subunit beta 1): part of, IDA PMID:22022230; IBA
- AP5M1 (adaptor related protein complex 5 subunit mu 1): part of, IDA PMID:22022230; IBA
- AP5S1 (adaptor related protein complex 5 subunit sigma 1): part of, IDA PMID:22022230; IEA; IBA
- AP5Z1 (adaptor related protein complex 5 subunit zeta 1): part of, NAS PMID:22022230

Further genes annotated to more specific terms (35):
- AFTPH (aftiphilin)
- AP1B1 (adaptor related protein complex 1 subunit beta 1)
- AP1G1 (adaptor related protein complex 1 subunit gamma 1)
- AP1G2 (adaptor related protein complex 1 subunit gamma 2)
- AP1M1 (adaptor related protein complex 1 subunit mu 1)
- AP1M2 (adaptor related protein complex 1 subunit mu 2)
- AP1S1 (adaptor related protein complex 1 subunit sigma 1)
- AP1S3 (adaptor related protein complex 1 subunit sigma 3)
- AP2A1 (adaptor related protein complex 2 subunit alpha 1)
- AP2A2 (adaptor related protein complex 2 subunit alpha 2)
- AP2B1 (adaptor related protein complex 2 subunit beta 1)
- AP2M1 (adaptor related protein complex 2 subunit mu 1)
- AP2S1 (adaptor related protein complex 2 subunit sigma 1)
- AP3B1 (adaptor related protein complex 3 subunit beta 1)
- AP3B2 (adaptor related protein complex 3 subunit beta 2)
- AP3D1 (adaptor related protein complex 3 subunit delta 1)
- AP3M1 (adaptor related protein complex 3 subunit mu 1)
- AP3S2 (adaptor related protein complex 3 subunit sigma 2)
- AP4B1 (adaptor related protein complex 4 subunit beta 1)
- AP4E1 (adaptor related protein complex 4 subunit epsilon 1)
- AP4M1 (adaptor related protein complex 4 subunit mu 1)
- AP4S1 (adaptor related protein complex 4 subunit sigma 1)
- BTBD8 (BTB domain containing 8)
- CLBA1 (clathrin binding box of aftiphilin containing 1)
- EPS15 (epidermal growth factor receptor pathway substrate 15)
- SGIP1 (SH3GL interacting endocytic adaptor 1)
- SLC18A3 (solute carrier family 18 member A3)
- STON1 (stonin 1)
- STON2 (stonin 2)
- SYNRG (synergin gamma)
- TBC1D5 (TBC1 domain family member 5)
- VPS18 (VPS18 core subunit of CORVET and HOPS complexes)
- VPS33A (VPS33A core subunit of CORVET and HOPS complexes)
- VPS39 (VPS39 subunit of HOPS complex)
- VPS41 (VPS41 subunit of HOPS complex)

Identifier: GO:0030119
Parent terms: is a membrane protein complex; part of membrane coat
Child terms with annotated genes: AP-3 adaptor complex (11); AP-4 adaptor complex (4); clathrin adaptor complex (28); AP-5 adaptor complex (4)
